# HB18 binding targets

Organism: Arabidopsis thaliana
Source: Plant Cistrome DAP-seq (O'Malley et al. 2016)
Assay: DAP-seq on native, methylated leaf genomic DNA
Peaks: 1498
Target rule: peak summit from 1,000 bp upstream to 200 bp downstream of the gene start

Genes with a peak near their start (564):
AAP7, AATP1, ABCA2, ABCG13, ABCG22, ABCI12, ACA.l, ACD11, ACHT2, AGL23, AGL49, AGP18, AGP24, AGP7, AIF1, AIR9, APR1, ARV1, ASIL2, At17.1, AT1G01260, AT1G01490, AT1G02210, AT1G02320, AT1G04040,
AT1G04445, AT1G07650, AT1G11340, AT1G12870, AT1G12990, AT1G13448, AT1G13670, AT1G14040, AT1G14460, AT1G14470, AT1G14960, AT1G15640, AT1G16020, AT1G16858, AT1G16860, AT1G19190, AT1G19230, AT1G20100, AT1G20110, AT1G21660, AT1G21770, AT1G22067, AT1G22180, AT1G22230, AT1G22480,
AT1G23220, AT1G25230, AT1G26680, AT1G26796, AT1G27030, AT1G27540, AT1G28390, AT1G28580, AT1G30280, AT1G30820, AT1G31163, AT1G31530, AT1G31710, AT1G31780, AT1G31940, AT1G35330, AT1G42525, AT1G44010, AT1G44674, AT1G47813, AT1G48280, AT1G49952, AT1G50750, AT1G52750, AT1G53690,
AT1G54500, AT1G56700, AT1G57980, AT1G58265, AT1G60200, AT1G60590, AT1G62050, AT1G62760, AT1G63105, AT1G63850, AT1G64235, AT1G64380, AT1G64530, AT1G65950, AT1G66460, AT1G66660, AT1G66852, AT1G67210, AT1G68160, AT1G68440, AT1G68935, AT1G70250, AT1G70990, AT1G72420, AT1G72510,
AT1G73580, AT1G76050, AT1G76065, AT1G76070, AT1G76510, AT1G77700, AT1G78560, AT1G80470, AT1G80910, AT2G01023, AT2G01480, AT2G01540, AT2G01600, AT2G02960, AT2G03350, AT2G04045, AT2G05812, AT2G05970, AT2G07240, AT2G07290, AT2G08986, AT2G11778, AT2G12400, AT2G13150, AT2G14710,
AT2G15260, AT2G15318, AT2G15320, AT2G16405, AT2G19050, AT2G19410, AT2G20080, AT2G21220, AT2G21850, AT2G22060, AT2G22890, AT2G24550, AT2G25310, AT2G25482, AT2G26240, AT2G31271, AT2G31540, AT2G31800, AT2G31810, AT2G33710, AT2G33847, AT2G33960, AT2G33970, AT2G34730, AT2G35250,
AT2G35260, AT2G36053, AT2G36690, AT2G36885, AT2G39040, AT2G39975, AT2G40530, AT2G41050, AT2G41060, AT2G41475, AT2G42060, AT2G43800, AT2G44198, AT2G45290, AT2G45720, AT2G46140, AT3G01190, AT3G01202, AT3G01720, AT3G01730, AT3G02160, AT3G02220, AT3G03000, AT3G04732, AT3G06210,
AT3G07425, AT3G07660, AT3G07670, AT3G09020, AT3G09735, AT3G10900, AT3G12710, AT3G13650, AT3G13670, AT3G13990, AT3G14185, AT3G14190, AT3G14520, AT3G14540, AT3G17800, AT3G18840, AT3G19030, AT3G19035, AT3G20030, AT3G20150, AT3G22104, AT3G23090, AT3G23160, AT3G24513, AT3G24830,
AT3G25210, AT3G26460, AT3G26610, AT3G26880, AT3G27360, AT3G27570, AT3G27610, AT3G28440, AT3G29410, AT3G41762, AT3G43930, AT3G48400, AT3G49040, AT3G49305, AT3G49460, AT3G50140, AT3G51171, AT3G51400, AT3G54790, AT3G54800, AT3G55566, AT3G57630, AT3G58090, AT3G62499, AT3G62570,
AT3G63233, AT4G00560, AT4G01703, AT4G01730, AT4G02715, AT4G07786, AT4G08630, AT4G08640, AT4G09170, AT4G09630, AT4G09690, AT4G10210, AT4G10470, AT4G10870, AT4G11020, AT4G11393, AT4G11745, AT4G14380, AT4G15460, AT4G15970, AT4G16105, AT4G16200, AT4G16450, AT4G16930, AT4G17453,
AT4G17975, AT4G18670, AT4G18823, AT4G19670, AT4G20460, AT4G20470, AT4G21630, AT4G21970, AT4G22160, AT4G22214, AT4G22800, AT4G22810, AT4G22870, AT4G23040, AT4G23050, AT4G23432, AT4G23895, AT4G25250, AT4G26255, AT4G26630, AT4G31470, AT4G31480, AT4G31510, AT4G31930, AT4G32020,
AT4G32375, AT4G32800, AT4G33150, AT4G33740, AT4G34690, AT4G34695, AT4G34910, AT4G35240, AT4G36790, AT4G37225, AT4G37235, AT4G38860, AT4G39720, AT4G39795, AT5G01710, AT5G01712, AT5G01800, AT5G02230, AT5G03010, AT5G03500, AT5G04386, AT5G04440, AT5G05230, AT5G06520, AT5G06730,
AT5G07571, AT5G08440, AT5G08520, AT5G10770, AT5G10960, AT5G10990, AT5G12043, AT5G12050, AT5G14680, AT5G16730, AT5G17130, AT5G17140, AT5G17740, AT5G18015, AT5G19270, AT5G19590, AT5G20885, AT5G21970, AT5G22810, AT5G24650, AT5G25757, AT5G26290, AT5G26622, AT5G27330, AT5G27340,
AT5G27850, AT5G34869, AT5G35570, AT5G36130, AT5G36200, AT5G37474, AT5G38500, AT5G39480, AT5G40900, AT5G41380, AT5G41390, AT5G42232, AT5G42320, AT5G42530, AT5G43420, AT5G44150, AT5G44250, AT5G44820, AT5G48385, AT5G49140, AT5G49152, AT5G50335, AT5G50760, AT5G51910, AT5G52150,
AT5G52420, AT5G52530, AT5G54360, AT5G55140, AT5G55530, AT5G55650, AT5G56040, AT5G56890, AT5G58790, AT5G60400, AT5G61240, AT5G61290, AT5G61970, AT5G64320, AT5G65340, AT5G66650, AT5G67390, AT5G67490, AT5G67610, AtS40-3, AXR3, AXS1, BAG2, BAP1, BBD1,
BEH2, BGAL1, BGAL8, BIN4, BIR1, BOR1, BTR1L, BZIP60, CAM3, CER4, CESA2, CHIA, ChiC, CIB22, CIPK4, CIPK9, CLE12, CRCK3, CRK, CRK25, CRU2, CSLC12, CUL4, CYP706A7, CYP71B10,
CYP82C4, DEG2, DES1, DGK3, DRT100, EC1.4, ELP, EMB1030, ESE2, ETT, EXPA17, FHA2, FLA7, GA2OX8, GAD2, GALS3, GEM, GEX2, GILT, GLL22, GLP5, GRP23, GSL03, GT2, GulLO5,
HEMD, HOL1, HSL1, IAA16, IMPA-5, JAL34, KAPP, KAS III, KCS21, KRP2, LAC5, LAF1, LAG13, LAX3, LCR22, LCR7, LEP, LHCA2, LON4, LpxD1, LSH7, LUP1, MAN1, MAPKKK14, MDP40,
MEE11, MEE62, MGT1, MGT2, MIR2111a, MIR2111b, MIR391, MKS1, MPK9, MSH5, MSR1, MT3, MUB1, MYB37, MYB40, MYB42, NAC036, NAC1, NAC3, NADK1, NdhS, NF-YB1, NFU3, NHX3, NOI,
NST1, NTL8, NUDT12, NUDT21, OPT5, OZF2, P5CS1, PAP3, PARP1, PCR1, PDLP6, PEX4, PFD5, PFK1, PGR7, PIP2;4, PIP2B, PIP5K1, PLT1, PRA1.B2, PRE1, PRP4, PSI-P, PSK1, PSK3,
PUB39, PUB45, PUM15, PUX2, PUX4, PXN, PYD1, QWRF4, RABA2c, RAN1, RBE, RBL1, RHM1, RLP44, RNS1, ROPGEF3, RPT2, SAG20, SAH7, SAUR20, SCAMP5, SDE3, SLK2, SMG7, SNRK2.5,
SOL1, SP1L2, SQD2, SRF6, STI, SUMM2, SVL1, SYP71, TBL2, TBL25, TBL28, TBL3, TCX2, TOC64-III, TPK4, TPS10, TPS12, TPS8, TRM11, TRM26, UBC37, UGT74F2, UGT84B1, UGT84B2, UMAMIT4,
UMAMIT47, UNE12, VAG2, VDAC2, VIM2, VSR6, WIN2, WRKY65, XDH2, XTH15, Y14, YUC7, ZAC, ZFP6

Family: Homeobox
Product: homeobox-leucine zipper protein 18
GEO sample: GSM1925361
